Cell type: Plasma cell, Skin, Melanoma
Species: Homo sapiens
Database: CellMarker 2.0
Cell Ontology: CL:0000786
Papers: Immune checkpoint inhibitors increase T cell immunity during SARS-CoV-2 infection. Science advances 2021 (PMID 34407944)
Tissue: Skin
Condition: Melanoma

Marker genes (3):
- CD19 (CD19 molecule): experiment (PMID 34407944)
- CD27 (CD27 molecule): experiment (PMID 34407944)
- CD38 (CD38 molecule): experiment (PMID 34407944)
